Mouse 313 NP SUB
Mus musculus, Enrichr library Allen Brain Atlas 10x scRNA 2021

Set type: marker genes of a cell type
Resource: https://portal.brain-map.org/

Up-regulated or higher (13):
1500009L16Rik Abhd3 Armh4 Ascl1 Ell2 Gm28905 Lipe Mcc St3gal1 Stard5 Tmtc1 Usp3 Xkr6

Down-regulated or lower (15):
Auts2, Cyria, Cit, Gabbr2, Kcnd3, Kcnq5, Marchf1, Mctp1, Mef2c, Mpped1, mt-Nd3, Pcdh17, Sntg1, Sorbs2, Unc5c
